BBX (BBX high mobility group box domain containing)
Homo sapiens, ChEA3 tissue library, prostate

Content: genes co-expressed with the factor in samples of this tissue

Co-expressed genes (300):
TCAF1 OTULINL OCRL ZNF518B ATRX ZHX1 RLIM XIAP FKBP5 RAD50 TMX4 AKAP5 AKAP9 UBXN7 PCM1 FMR1 BOD1L1 USP9X FRYL SNX13 LIFR REST BDP1 PHF3 ZNF148
GOLGB1 KAT6A CHM ZDBF2 WNK3 MPHOSPH9 GOLGA4 ZNF652 EEA1 LRRFIP2 RNF20 NSD3 PPP1R12A NCOR1 ZNF449 PJA2 TTC3 PHF6 APPBP2 C1orf21 SLC10A7 TNKS BRD10 KIDINS220 EIF2AK2
KIAA0232 SETX ZBTB1 ZNG1A DZIP3 DCAF12L2 SMARCA2 SMCHD1 PANK3 TPR JMY RBM41 EPM2AIP1 USF3 ARL1 RBAK PIAS1 PHF20L1 WDR48 TOP2B PGGT1B SUDS3 U2SURP PPP4R3B CRYBG3
HELZ RAB21 DOP1A RB1CC1 CCDC186 FOXD4 RALGPS2 RANBP2 CARMIL1 CDK13 SMS ROCK1 RSF1 ATRN BRWD1 BLTP1 DNAJB14 KMT2E OTUD7B SNX25 FAM169A DPEP3 C2CD5 USP34 TRAPPC11
SLAIN2 PEX1 ANKRD12 PHIP SCAF11 VPS41 CADPS2 KDM5A WDR19 ANKRD17 ERCC6L2 USP47 PHF14 APPL1 TBC1D5 SBNO1 VPS13C TTC17 CNOT2 ZFYVE16 DYRK1A RBL2 DYNC2H1 ZNF654 PDS5A
MBNL3 DYNC2I1 LMBR1 MYO9A CEP290 DMTF1 GIGYF2 JAK2 TBX22 SLC41A1 TMEM106B RO60 SP1 MTR NUCKS1 ARMCX3 PPIL4 NCOA2 CCP110 SETD5 MATR3 KIAA1210 CHODL HSD17B3 PLXNC1
RIF1 METTL14 TUT7 GNAQ AFF4 REPS1 NEK4 SYNJ1 SERPINA5 CEP97 YTHDC1 CHD1 ERBB4 TGOLN2 FGD4 ZNF275 PCMTD1 CDC42BPA PTPRM CENPC CEP350 KIF3A UBR5 POLI PSIP1
CSPP1 UBN2 PKD2 AKAP4 ZNF638 MTMR9 WDFY3 BMPR1A ACSL3 TRPM7 DLG1 MGA EPPIN-WFDC6 RBBP6 MAGEB1 FATE1 SON SETD2 TRPC5OS FOXO3 PHF10 CGGBP1 SMARCAD1 LUC7L2 DEFB119
PRKAR1A LARP1B CCDC191 PRM2 PRM1 DCAF16 CAPN7 PTAR1 DEFB123 MIB1 DCAF8L2 ZDHHC17 RIC8B PAXBP1 PCLO MAGI1 FBXO21 H2BC1 CHD6 MOB1B PRND BIRC6 WASHC4 NR5A1 SSTR3
NXF3 LATS1 BOD1L2 OOSP2 STXBP5 SYCN PRP4K SLC52A3 DPEP1 PPFIBP1 SYNE2 MPHOSPH8 H2AC1 DNAJC13 STRN RBM27 PPM1K GATA4 TMEM47 RTL9 TCEAL6 WDFY1 ZBTB44 KIF21A DENND4C
KLHL15 BMPR2 SPICE1 PREPL PHF24 CHD9 ZFP62 LNPEP PHC3 RICTOR ASXL2 ZBTB10 SKIC3 TSHZ1 USP37 DNM1L ZNF43 TRIM36 HACD3 TMEM229A RBPJ PUS7L NCOA1 SLU7 RAB5A
SENP7 XRN1 REEP1 AFF2 ZNF681 CST9L FAM111B ZNF676 PEG10 MTX3 ZNF141 TNRC6B RNASE12 DCAF12L1 PPP1CB PPP1R9A VPS13A ITGAV HERC1 ECPAS FNBP1L H4C6 TRPS1 SLC38A4 CPEB4
